Organism: Homo sapiens
Source: Enrichr library Rummagene signatures
Set type: gene sets mined from supplementary tables of open-access papers
Resource: https://rummagene.com/

Labelled up (21):
- CLIC4 (CLIC family member 4)
- ANXA2P2 (annexin A2 pseudogene 2)
- LIX1L (limb and CNS expressed 1 like)
- FAS (Fas cell surface death receptor)
- LMNA (lamin A/C)
- TPM4 (tropomyosin 4)
- MMP14 (matrix metallopeptidase 14)
- FSTL1 (follistatin like 1)
- LAMC1 (laminin subunit gamma 1)
- ANXA3 (annexin A3)
- CSRP1 (cysteine and glycine rich protein 1)
- ANXA2 (annexin A2)
- PLOD3 (procollagen-lysine,2-oxoglutarate 5-dioxygenase 3)
- SDC4 (syndecan 4)
- AREG (amphiregulin)
- DAG1 (dystroglycan 1)
- ANXA1 (annexin A1)
- CALD1 (caldesmon 1)
- UCHL1 (ubiquitin C-terminal hydrolase L1)
- EFNB1 (ephrin B1)
- ACTN4 (actinin alpha 4)

Gene set: PMC8168470-Table 5.Xlsx-Casp-1 GSDMD Up-E-MTAB-7961-kindey
Study: PMC8168470, E-MTAB-7961
